BHLHE41
Homo sapiens, Harmonizome dataset Pathway Commons Protein-Protein Interactions

basic helix-loop-helix family, member e41. This gene encodes a basic helix-loop-helix protein expressed in various tissues. The encoded protein can interact with ARNTL or compete for E-box binding sites in the promoter of PER1 and repress CLOCK/ARNTL's transactivation of PER1. This gene is believed to be involved in the control of circadian rhythm and cell differentiation. Defects in this gene are associated with the short sleep phenotype. [provided by RefSeq, Feb 2014] (NCBI Entrez Gene Database, 79365)

Link: http://www.ncbi.nlm.nih.gov/gene/79365
Set type: interacting protein
Association: protein-protein associations from low-throughput or high-throughput protein-protein interaction data
Measurement: association by data aggregation

Genes (10):
BHLHE40 CEBPA CEBPB HDAC1 HIF1A MYOD1 PSMA4 RXRA SIRT1 SUMO2
